Organism: Homo sapiens
Source: ChEA3 tissue library, heart
Content: genes co-expressed with the factor in samples of this tissue

Co-expressed genes (300):
CENPC, MPHOSPH9, ZNF678, ZNF254, LRP6, PDS5B, CEP192, MLH3, LIN54, FAM135A, BDP1, JMJD1C, CDKAL1, ZNF518B, RLF, WDR35, QSER1, BMPR1A, ARID2, ICE2, SMAD5, STAG1, ZNF451, SP4, INTS2,
ZNF776, PYGO1, ZNF426, ATAD2B, CEP350, N4BP2, MAPK8, RBL1, NUP155, SETX, AASDH, CSRNP3, CCNT2, TBC1D31, CEP162, MIS18BP1, RAPGEF6, ZMYM1, RANBP17, PANK3, ESCO1, MRPL42, ANGEL2, PTBP2, BARD1,
ZNF606, KLF12, ERCC6L2, CDK6, KIAA1586, RANBP2, ZNF551, ZNF594, ZNF480, SMARCAD1, REST, GEN1, ZNF138, ARL5B, SPATA7, ZBTB34, ZNF35, LIFR, TOP2B, ZFYVE16, NUP58, CRNKL1, ATF2, GPATCH2, ZNF107,
TOPBP1, MIB1, PALS1, ZSCAN12, BLTP3B, SWT1, ATF7IP, ZNF85, APC, ZGRF1, TBC1D32, ARFGEF1, ZNF268, MAP3K2, VPS54, ESCO2, UTP20, ICE1, DENND4C, FANCL, SETD2, ZNF510, ZNF660, ZNF708, XRCC2,
SCAF8, SENP5, ZBTB10, IFT88, ELF2, ZNF627, ZNF681, ZBTB6, WDR76, GPSM2, PIBF1, PKN2, NIPBL, RSBN1, USP1, MAN1A2, ZBTB41, PWWP2A, U2SURP, TUT4, TASOR, SRFBP1, ZNF12, GPALPP1, CNTLN,
FAM111B, ZNF557, RBAK, EPC2, RBM12, IKZF2, DCLRE1A, SIKE1, ZKSCAN3, NBAS, LTN1, MAGI3, ZFP14, PIK3R4, CCDC88A, ZFP82, PTAR1, BIRC6, MKLN1, TBL1XR1, SLC60A2, ZNF614, MTPAP, SYDE2, AKAP5,
KMT5B, ASPM, ZNF141, ZNF623, CEP290, RP11-213G2.3, ZDBF2, NEDD1, TPR, SLF1, ARHGAP5, HECTD1, IREB2, KIAA1143, SCAF11, NUFIP2, SPICE1, SMAD2, ZCCHC4, ZNF737, PCM1, RBM27, ATM, PIK3C3, NUDT21,
TPP2, FIGNL1, RTTN, ZNF780A, CNTRL, MSL2, RBM26, ETNK1, ZFX, ZNF430, HACE1, SUDS3, DESI2, SLX4IP, KLHL23, BLTP1, UBR1, GDAP2, ZNF207, HECTD2, MANEA, LRRC40, SCYL3, SUV39H2, GAS2L3,
ADGRL2, ZNF33A, NUP153, TNKS, ZNF43, KIAA0825, LIN7C, SRBD1, MED17, NCBP1, APAF1, ZNF180, SPIN1, CAMSAP2, LATS1, KLHL15, CLHC1, ZNF418, FEM1B, MYO9A, METTL25, ZNF507, ZNF714, PGBD2, WAPL,
ZNF654, SLC30A6, BTBD7, NRIP1, KIF20B, SNX13, RFX3, SF3B1, DZIP3, RARB, CRYBG3, MCM8, ZNF850, WDFY3, TMTC2, POMK, CEP57, ZNF184, ZNF17, ZNF543, VEZT, DYRK1A, OSBPL8, MEIOC, ZNF697,
RNGTT, CMTR2, ZNF772, SELENOI, ZMYM4, ARMC8, MIER3, SACS, ARHGAP12, PPP4R3A, ZDHHC17, SENP7, CENPK, TMPO, ATP11B, YOD1, ZBTB44, ZNF329, ETAA1, GPBP1, DDX6, ZNF124, ELMOD2, ZNF443, ZNF501,
RRP15, RNF138, TADA2A, ZFP62, ZNF250, ZBTB33, AGO3, CPSF6, NBN, LIN7A, ZNF91, ZNF726, LMBR1, THAP12, TRPM7, C4orf46, TRMT11, STK3, TMTC3, ZMYM5, TP53BP1, HFM1, TMED8, EMSY, ADGRL3

Transcription factor: ZNF644 (zinc finger protein 644)
